Organism: Xenopus laevis
Source: Alliance of Genome Resources disease annotations
Evidence codes: IEA electronic annotation

Associated genes (2):
- ugp2.L (UDP-glucose pyrophosphorylase 2 L homeolog): implicated via orthology, IEA based on UGP2 (Hsa)
- ugp2.S (UDP-glucose pyrophosphorylase 2 S homeolog): implicated via orthology, IEA based on UGP2 (Hsa)

Disease: developmental and epileptic encephalopathy 83
A developmental and epileptic encephalopathy characterized by onset in the first days or months of life of frequent, usually refractory, seizures and profoundly impaired development that has material basis in homozygous or compound heterozygous mutation in the UGP2 gene on chromosome 2p15.
Identifier: DOID:0112218
Synonyms: Barakat-Perenthaler syndrome; DEE83; early infantile epileptic encephalopathy 83; EIEE83
Parent terms: is a early infantile epileptic encephalopathy; is a autosomal recessive disease; is a developmental and epileptic encephalopathy
